Relations of Homo sapiens HOXA10 in MSigDB transcription factor motif sets, through Pathway Commons

HOXA10 has its expression controlled by AR; ATP12A; CEBPA; CUX1; ESR1; ESRRA; ETS1; ETS2; FOXA1; FOXC1; FOXD3; FOXF2; FOXI1; FOXJ1; FOXJ2; FOXL1; FOXO1; FOXO4; FOXQ1; GATA1; GATA2; GATA3; GFI1; HNF1A; HNF4A.
HOXA10 has its expression controlled by IRF1; IRF7; LEF1; LMO2; MAZ; MEF2A; MYOD1; MYOG; NF1; NFIL3; NKX2-1; NR1H4; PAX2; PAX4; PAX5; PCBP1; POU2F1; POU3F2; RFX1; SMAD4; SOX9; SPZ1; STAT5A; STAT6; TBP.
HOXA10 has its expression controlled by TCF3; TCF4; TEAD1; TFAP4; ZIC1; ZIC2; ZIC3.